# 11-cis-retinol dehydrogenase (NADP+) activity

Organism: Mus musculus
Source: Gene Ontology annotations
Aspect: molecular function
Evidence codes: EXP inferred from experiment; IEA electronic annotation; ISO sequence orthology; ISS sequence or structural similarity

Catalysis of the reaction: 11-cis-retinol + NADP+ = 11-cis-retinal + NADPH + H+.

Genes annotated directly (3):
- Rdh14 (retinol dehydrogenase 14 (all-trans and 9-cis)): enables, EXP PMID:12226107; IEA
- Rdh11 (retinol dehydrogenase 11): enables, ISS; IEA; ISO
- Rdh12 (retinol dehydrogenase 12): enables, ISS; IEA; ISO

Identifier: GO:0102354
Parent terms: is a alcohol dehydrogenase (NADP+) activity
